14556934-Table1
Homo sapiens, Harmonizome dataset GeneSigDB Published Gene Signatures

Study: PMID:14556934
Link: http://genesigdb.org/genesigdb/signaturedetail.jsp?signatureId=14556934-Table1
Set type: PubMedID
Association: gene-PubMedID associations by PubMedID of publication reporting gene signature
Measurement: association by data aggregation

Genes (15):
- DEFA6 (defensin alpha 6)
- TNFRSF1B (TNF receptor superfamily member 1B)
- CMKLR2 (chemerin chemokine-like receptor 2)
- TLR1 (toll like receptor 1)
- DOK1 (docking protein 1)
- GAB1 (GRB2 associated binding protein 1)
- PTPN3 (protein tyrosine phosphatase non-receptor type 3)
- NPY (neuropeptide Y)
- CR1 (complement C3b/C4b receptor 1 (Knops blood group))
- FGF16 (fibroblast growth factor 16)
- IL22 (interleukin 22)
- IL11 (interleukin 11)
- CCR9 (C-C motif chemokine receptor 9)
- TNFRSF11B (TNF receptor superfamily member 11b)
- CMKLR1 (chemerin chemokine-like receptor 1)
